positive regulation of osteoclast differentiation
Homo sapiens, Gene Ontology annotations

Any process that activates or increases the frequency, rate or extent of osteoclast differentiation.

Identifier: GO:0045672
Synonyms: up regulation of osteoclast differentiation; up-regulation of osteoclast differentiation; upregulation of osteoclast differentiation
Parent terms: is a positive regulation of myeloid leukocyte differentiation; is a regulation of osteoclast differentiation
Regulates: positively regulates osteoclast differentiation
Child terms with annotated genes: positive regulation of osteoclast development (1)
Aspect: biological process
Evidence codes: IBA biological aspect of ancestor; IC inferred by curator; IDA direct assay; IEA electronic annotation; IMP mutant phenotype; ISS sequence or structural similarity

Genes annotated directly (20):
- TNF (tumor necrosis factor): involved in, IDA PMID:17888176
- IL23R (interleukin 23 receptor): involved in, IC PMID:17888176
- TM4SF19 (transmembrane 4 L six family member 19): involved in, IMP PMID:38016540; IEA
- NOTCH2 (notch receptor 2): involved in, IEA
- CCR1 (C-C motif chemokine receptor 1): involved in, IMP PMID:21403648
- IFNG (interferon gamma): involved in, IDA PMID:16220542
- NEDD9 (neural precursor cell expressed, developmentally down-regulated 9): involved in, ISS
- IL17A (interleukin 17A): involved in, IDA PMID:17888176
- TREM2 (triggering receptor expressed on myeloid cells 2): involved in, IEA
- RPTOR (regulatory associated protein of MTOR complex 1): involved in, ISS
- PPARGC1B (PPARG coactivator 1 beta): involved in, IEA
- PPP3CA (protein phosphatase 3 catalytic subunit alpha): involved in, ISS
- TNFSF11 (TNF superfamily member 11): involved in, IDA PMID:15304486; IDA PMID:17241109; IDA PMID:19560569; IBA; 1 more
- TMEM64 (transmembrane protein 64): involved in, IBA
- DLK1 (delta like non-canonical Notch ligand 1): involved in, IDA (positively regulates osteoclast differentiation) PMID:21308776
- CSF1 (colony stimulating factor 1): involved in, IDA PMID:15304486
- IL12B (interleukin 12B): involved in, IDA PMID:17888176
- TRAF6 (TNF receptor associated factor 6): involved in, IDA PMID:11751921; IDA PMID:17135271
- IL23A (interleukin 23 subunit alpha): involved in, IDA PMID:17888176
- UNQ5830/PRO19650/PRO19816: involved in, IBA

Genes annotated directly: involved in, ISS; IEA (6):
- CORO1C (coronin 1C)
- EEIG1 (estrogen-induced osteoclastogenesis regulator 1)
- OCSTAMP (osteoclast stimulatory transmembrane protein)
- POU4F1 (POU class 4 homeobox 1)
- POU4F2 (POU class 4 homeobox 2)
- TNFRSF11A (TNF receptor superfamily member 11a)

Further genes annotated to more specific terms (1):
- TYROBP (transmembrane immune signaling adaptor TYROBP)
